Organism: Rattus norvegicus
Source: Alliance of Genome Resources disease annotations
Evidence codes: IEA electronic annotation

Associated genes (125):
- RT1-Bb (RT1 class II, locus Bb): implicated via orthology, IEA based on HLA-DQB1 (Hsa)
- Grm8 (glutamate metabotropic receptor 8): marker via orthology, IEA based on GRM8 (Hsa)
- Hspa8-ps23 (heat shock protein family A (Hsp70) member 8, pseudogene 23): marker via orthology, IEA based on HSPA8 (Hsa)
- Apoc2 (apolipoprotein C2): implicated via orthology, IEA based on APOC2 (Hsa)
- Ptprc (protein tyrosine phosphatase, receptor type, C): implicated via orthology, IEA based on PTPRC (Hsa)
- Faslg (Fas ligand): implicated via orthology, IEA based on FASLG (Hsa)
- Col1a1 (collagen type I alpha 1 chain): marker via orthology, IEA based on COL1A1 (Hsa)
- Cd28 (Cd28 molecule): implicated via orthology, IEA based on CD28 (Hsa)
- Ccl11 (C-C motif chemokine ligand 11): implicated via orthology, IEA based on CCL13 (Hsa)
- Cd86 (CD86 molecule): implicated via orthology, IEA based on CD86 (Hsa)
- Ccl7 (C-C motif chemokine ligand 7): marker via orthology, IEA based on CCL7 (Hsa)
- Ctsb (cathepsin B): marker via orthology, IEA based on CTSB (Hsa)
- Cntf (ciliary neurotrophic factor): implicated via orthology, IEA based on CNTF (Hsa)
- Notch4 (notch receptor 4): implicated via orthology, IEA based on NOTCH4 (Hsa)
- Cd40 (CD40 molecule): implicated via orthology, IEA based on CD40 (Hsa)
- mt-Atp8 (ATP synthase 8, mitochondrial): implicated via orthology, IEA based on MT-ATP8 (Hsa)
- Il13 (interleukin 13): marker via orthology, IEA based on IL13 (Hsa)
- Fcgr2a (Fc gamma receptor 2A): implicated via orthology, IEA based on FCGR2A (Hsa)
- Hsp90ab1 (heat shock protein 90 alpha family class B member 1): implicated via orthology, IEA based on HSP90AB1 (Hsa)
- Ciita (class II, major histocompatibility complex, transactivator): implicated via orthology, IEA based on CIITA (Hsa)
- Hspa8 (heat shock protein family A (Hsp70) member 8): marker via orthology, IEA based on HSPA8 (Hsa)
- Ccl12 (C-C motif chemokine ligand 12): implicated via orthology, IEA based on CCL13 (Hsa), CCL2 (Hsa), CCL7 (Hsa) | marker via orthology, IEA based on CCL7 (Hsa)
- Tnfrsf1a (TNF receptor superfamily member 1A): implicated via orthology, IEA based on TNFRSF1A (Hsa)
- Tap2 (transporter 2, ATP binding cassette subfamily B member): implicated via orthology, IEA based on TAP2 (Hsa)
- Sox2 (SRY-box transcription factor 2): marker via orthology, IEA based on SOX2 (Hsa)
- Il6 (interleukin 6): implicated via orthology, IEA based on IL6 (Hsa)
- Cst3 (cystatin C): marker via orthology, IEA based on CST3 (Hsa)
- Polg (DNA polymerase gamma, catalytic subunit): implicated via orthology, IEA based on POLG (Hsa)
- Edn1 (endothelin 1): marker via orthology, IEA based on EDN1 (Hsa)
- Ccl5 (C-C motif chemokine ligand 5): marker via orthology, IEA based on CCL5 (Hsa)
- Hsc70-ps1 (heat shock cognate protein 70, pseudogene 1): marker via orthology, IEA based on HSPA8 (Hsa)
- Il4 (interleukin 4): implicated via orthology, IEA based on IL4 (Hsa)
- Mphosph9 (M-phase phosphoprotein 9): implicated via orthology, IEA based on MPHOSPH9 (Hsa)
- Mmp12 (matrix metallopeptidase 12): implicated via orthology, IEA based on MMP12 (Hsa)
- Ccr5 (C-C motif chemokine receptor 5): implicated via orthology, IEA based on CCR5 (Hsa)
- Jag1 (jagged canonical Notch ligand 1): implicated via orthology, IEA based on JAG1 (Hsa) | marker via orthology, IEA based on JAG1 (Hsa)
- Sh2d2a (SH2 domain containing 2A): implicated via orthology, IEA based on SH2D2A (Hsa)
- Prf1 (perforin 1): marker via orthology, IEA based on PRF1 (Hsa) | implicated via orthology, IEA based on PRF1 (Hsa), Prf1 (Mmu)
- Pnmt (phenylethanolamine-N-methyltransferase): implicated via orthology, IEA based on PNMT (Hsa)
- RT1-Da (RT1 class II, locus Da): implicated via orthology, IEA based on HLA-DRA (Hsa)
- Irf5 (interferon regulatory factor 5): implicated via orthology, IEA based on IRF5 (Hsa)
- Hdac1 (histone deacetylase 1): marker via orthology, IEA based on HDAC1 (Hsa)
- Il21r (interleukin 21 receptor): implicated via orthology, IEA based on IL21R (Hsa)
- RT1-Db1 (RT1 class II, locus Db1): implicated via orthology, IEA based on HLA-DRB1 (Hsa); IEA based on HLA-DRB1 (Hsa), HLA-DRB3 (Hsa)
- Cd46l1 (CD46 molecule like 1): implicated via orthology, IEA based on CD46 (Hsa)
- Cav1 (caveolin 1): implicated via orthology, IEA based on CAV1 (Hsa)
- Aqp4 (aquaporin 4): implicated via orthology, IEA based on AQP4 (Hsa)
- Grn (granulin precursor): marker via orthology, IEA based on GRN (Hsa)
- Il17a (interleukin 17A): marker via orthology, IEA based on IL17A (Hsa)
- Ndufs2 (NADH:ubiquinone oxidoreductase core subunit S2): implicated via orthology, IEA based on NDUFS2 (Hsa)
- mt-Atp6 (ATP synthase 6, mitochondrial): implicated via orthology, IEA based on MT-ATP6 (Hsa)
- Il2ra (interleukin 2 receptor subunit alpha): implicated via orthology, IEA based on IL2RA (Hsa)
- Cfh (complement factor H): marker via orthology, IEA based on CFH (Hsa)
- Cnp (2',3'-cyclic nucleotide 3' phosphodiesterase): implicated via orthology, IEA based on CNP (Hsa)
- Gc (vitamin D binding protein): implicated via orthology, IEA based on GC (Hsa)
- Ifnb1 (interferon beta 1): implicated via orthology, IEA based on IFNB1 (Hsa)
- B4galt6 (beta-1,4-galactosyltransferase 6): marker via orthology, IEA based on B4GALT6 (Hsa)
- RT1-B (RT1 class II, locus B): implicated via orthology, IEA based on HLA-DQB1 (Hsa)
- Ctla4 (cytotoxic T-lymphocyte-associated protein 4): implicated via orthology, IEA based on CTLA4 (Hsa)
- Ccl2 (C-C motif chemokine ligand 2): implicated via orthology, IEA based on CCL2 (Hsa)
- RT1-Ba (RT1 class II, locus Ba): implicated via orthology, IEA based on HLA-DQA1 (Hsa)
- Nefh (neurofilament heavy chain): marker via orthology, IEA based on NEFH (Hsa)
- Nectin2 (nectin cell adhesion molecule 2): implicated via orthology, IEA based on NECTIN2 (Hsa)
- Mmp9 (matrix metallopeptidase 9): implicated via orthology, IEA based on MMP9 (Hsa) | marker via orthology, IEA based on MMP9 (Hsa)
- Plp1 (proteolipid protein 1): implicated via orthology, IEA based on PLP1 (Hsa)
- Fas (Fas cell surface death receptor): marker via orthology, IEA based on FAS (Hsa) | implicated via orthology, IEA based on FAS (Hsa)
- H6pd (hexose-6-phosphate dehydrogenase (glucose 1-dehydrogenase)): implicated via orthology, IEA based on H6PD (Hsa)
- Lrch1 (leucine rich repeats and calponin homology domain containing 1): implicated via orthology, IEA based on Lrch1 (Mmu)
- Ager (advanced glycosylation end product-specific receptor): implicated via orthology, IEA based on AGER (Hsa)
- Apoa1 (apolipoprotein A1): marker via orthology, IEA based on APOA1 (Hsa)
- Pla2g7 (phospholipase A2 group VII): marker via orthology, IEA based on PLA2G7 (Hsa)
- Tnfsf9 (TNF superfamily member 9): marker via orthology, IEA based on TNFSF9 (Hsa)
- mt-Nd1 (NADH dehydrogenase 1, mitochondrial): marker via orthology, IEA based on MT-ND1 (Hsa)
- Il4r (interleukin 4 receptor): implicated via orthology, IEA based on IL4R (Hsa)
- Agt (angiotensinogen): marker via orthology, IEA based on AGT (Hsa)
- RT1-Hb-ps1 (RT1 class II, locus Hb, pseudogene 1): implicated via orthology, IEA based on HLA-DPB1 (Hsa)
- Fcgr2al1 (Fc gamma receptor 2A like 1): implicated via orthology, IEA based on FCGR2A (Hsa)
- Hdac1l (histone deacetylase 1-like): marker via orthology, IEA based on HDAC1 (Hsa)
- Tlr4 (toll-like receptor 4): marker via orthology, IEA based on TLR4 (Hsa)
- Ccl1 (C-C motif chemokine ligand 1): implicated via orthology, IEA based on CCL1 (Hsa)
- Gstm2 (glutathione S-transferase mu 2): implicated via orthology, IEA based on GSTM1 (Hsa)
- Gstm1 (glutathione S-transferase mu 1): implicated via orthology, IEA based on GSTM1 (Hsa)
- Rgma (repulsive guidance molecule BMP co-receptor a): implicated via orthology, IEA based on RGMA (Hsa)
- Gstp1 (glutathione S-transferase pi 1): implicated via orthology, IEA based on GSTP1 (Hsa)
- Phactr2 (phosphatase and actin regulator 2): implicated via orthology, IEA based on PHACTR2 (Hsa)
- Vdr (vitamin D receptor): implicated via orthology, IEA based on VDR (Hsa)
- Gstt1 (glutathione S-transferase theta 1): implicated via orthology, IEA based on GSTT1 (Hsa)
- RT1-Db2 (RT1 class II, locus Db2): implicated via orthology, IEA based on HLA-DRB1 (Hsa), HLA-DRB3 (Hsa); IEA based on HLA-DRB1 (Hsa)
- Spp1 (secreted phosphoprotein 1): implicated via orthology, IEA based on SPP1 (Hsa)
- Il1b (interleukin 1 beta): implicated via orthology, IEA based on IL1B (Hsa)
- B4galt5 (beta-1,4-galactosyltransferase 5): marker via orthology, IEA based on B4GALT5 (Hsa)
- Prkn (parkin RBR E3 ubiquitin protein ligase): marker via orthology, IEA based on PRKN (Hsa)
- Kif5a (kinesin family member 5A): implicated via orthology, IEA based on KIF5A (Hsa)
- Mag (myelin-associated glycoprotein): marker via orthology, IEA based on MAG (Hsa)
- Gabra3 (gamma-aminobutyric acid type A receptor subunit alpha 3): implicated via orthology, IEA based on GABRA3 (Hsa)
- Il23r (interleukin 23 receptor): implicated via orthology, IEA based on IL23R (Hsa)
- Nefl (neurofilament light chain): marker via orthology, IEA based on NEFL (Hsa)
- Cmpk2 (cytidine/uridine monophosphate kinase 2): marker via orthology, IEA based on CMPK2 (Hsa)
- Shh (sonic hedgehog signaling molecule): marker via orthology, IEA based on SHH (Hsa)
- Bdnf (brain-derived neurotrophic factor): marker via orthology, IEA based on BDNF (Hsa)
- Fcgr3a (Fc gamma receptor 3A): marker via orthology, IEA based on FCGR3A (Hsa)
- Slc11a1 (solute carrier family 11 member 1): implicated via orthology, IEA based on SLC11A1 (Hsa)
- Mbp (myelin basic protein): implicated via orthology, IEA based on MBP (Hsa)
- Tnf (tumor necrosis factor): implicated via orthology, IEA based on TNF (Hsa), Tnf (Mmu) | marker via orthology, IEA based on TNF (Hsa)
- Ifng (interferon gamma): implicated via orthology, IEA based on IFNG (Hsa)
- Bcl2l2 (Bcl2-like 2): marker via orthology, IEA based on BCL2L2 (Hsa)
- Psmb9 (proteasome 20S subunit beta 9): implicated via orthology, IEA based on PSMB9 (Hsa)
- Gli1 (GLI family zinc finger 1): marker via orthology, IEA based on GLI1 (Hsa)
- Ache (acetylcholinesterase): marker via orthology, IEA based on ACHE (Hsa)
- Igf2 (insulin-like growth factor 2): marker via orthology, IEA based on IGF2 (Hsa)
- Gstm5 (glutathione S-transferase, mu 5): implicated via orthology, IEA based on GSTM3 (Hsa)
- Clec16a (C-type lectin domain containing 16A): implicated via orthology, IEA based on CLEC16A (Hsa)
- Kif1b (kinesin family member 1B): implicated via orthology, IEA based on KIF1B (Hsa)
- Adipoq (adiponectin, C1Q and collagen domain containing): marker via orthology, IEA based on ADIPOQ (Hsa)
- Acan (aggrecan): marker via orthology, IEA based on ACAN (Hsa)
- Mog (myelin oligodendrocyte glycoprotein): implicated via orthology, IEA based on MOG (Hsa)
- Rhoa (ras homolog family member A): marker via orthology, IEA based on RHOA (Hsa)
- Cd46 (CD46 molecule): implicated via orthology, IEA based on CD46 (Hsa)
- mt-Nd2 (NADH dehydrogenase 2, mitochondrial): implicated via orthology, IEA based on MT-ND2 (Hsa)
- A2m (alpha-2-macroglobulin): implicated via orthology, IEA based on A2M (Hsa)
- Cd24 (CD24 molecule): implicated via orthology, IEA based on CD24 (Hsa)
- Cacna1b (calcium voltage-gated channel subunit alpha1 B): marker via orthology, IEA based on CACNA1B (Hsa)
- Ccr3 (C-C motif chemokine receptor 3): marker via orthology, IEA based on CCR3 (Hsa)
- Ptpn22 (protein tyrosine phosphatase, non-receptor type 22): implicated via orthology, IEA based on PTPN22 (Hsa)
- Ngfr (nerve growth factor receptor): marker via orthology, IEA based on NGFR (Hsa)

Further genes annotated to more specific terms (24):
- Adamts14 (ADAM metallopeptidase with thrombospondin type 1 motif, 14)
- Apoa4 (apolipoprotein A4)
- Bche (butyrylcholinesterase)
- Cd36 (CD36 molecule)
- Cd80 (Cd80 molecule)
- Chi3l1 (chitinase 3 like 1)
- Chi3l3 (chitinase 3-like 3)
- Chia (chitinase, acidic)
- Chial1 (chitinase acidic-like 1)
- Chit1 (chitinase 1)
- Cspg4 (chondroitin sulfate proteoglycan 4)
- Ctss (cathepsin S)
- Havcr1 (hepatitis A virus cellular receptor 1)
- Havcr1l1 (hepatitis A virus cellular receptor 1 like 1)
- Havcr1l2 (hepatitis A virus cellular receptor 1 like 2)
- Igfbp3 (insulin-like growth factor binding protein 3)
- Klc1 (kinesin light chain 1)
- Mmp19 (matrix metallopeptidase 19)
- Nod2 (nucleotide-binding oligomerization domain containing 2)
- Nog (noggin)
- S100b (S100 calcium binding protein B)
- Serpine1 (serpin family E member 1)
- Timd2 (T-cell immunoglobulin and mucin domain containing 2)
- Timp1 (TIMP metallopeptidase inhibitor 1)

Disease: multiple sclerosis
A demyelinating disease that involves damage to the fatty myelin sheaths around the axons of the brain and spinal cord resulting in demyelination and scarring.
Identifier: DOID:2377
Synonyms: acute fulminating multiple sclerosis; disseminated sclerosis; generalized multiple sclerosis; insular sclerosis; MS; MS (Multiple Sclerosis)
Parent terms: is a Demyelinating Autoimmune Diseases, CNS
Child terms with annotated genes: primary progressive multiple sclerosis (12); relapsing-remitting multiple sclerosis (30)
